# somite 14

Organism: Danio rerio
Source: Alliance of Genome Resources curated wild-type expression
Aspect: zebrafish anatomy

Undifferentiated mesodermal component of early trunk segment 14 or metamere, derived from paraxial mesoderm; forms the myotome, sclerotome and perhaps dermatome.

Genes expressed here (4):
- sox11b (SRY-box transcription factor 11b): (Segmentation:14-19 somites, RNA in situ) PMID:10741422
- wu:fq25c12: (Segmentation:14-19 somites, RNA in situ)
- myhz1.1 (myosin, heavy polypeptide 1.1, skeletal muscle): (Larval:Protruding-mouth, RNA in situ) PMID:24523292; (Hatching:Pec-fin, RNA in situ) PMID:24523292
- myhz1.3 (myosin, heavy polypeptide 1.3, skeletal muscle): (Larval:Protruding-mouth, RNA in situ) PMID:24523292; (Hatching:Pec-fin, RNA in situ) PMID:24523292

Further genes annotated to more specific terms (1):
nr5a2

Identifier: ZFA:0000726
Parent terms: is a somite
Child terms with annotated genes: myotome somite 14 (1)
